Organism: Homo sapiens
Source: miEAA, NPInter precursor

microRNAs (1):
hsa-mir-24-1

microRNA set: NONHSAG055019
